Organism: Mus musculus
Source: Mouse Genome Informatics, Mammalian Phenotype annotations of single-gene genotypes

Genes whose perturbation gives this phenotype (1):
- Ahr (aryl-hydrocarbon receptor): Ahr<tm1Yfk>/Ahr<tm1Yfk> PMID:22232670

Phenotype: abnormal urinary bladder vasculature morphology
any structural anomaly of the network of tubes that carries blood through the distensible musculomembranous organ that serves to collect and store urine excreted by the kidneys
Identifier: MP:0011773
Synonyms: abnormal urinary bladder blood vessel morphology; abnormal vesical vasculature; bladder vasculature abnormalities
Parent terms: is a abnormal urinary bladder morphology; is a abnormal blood vessel morphology
